Organism: Danio rerio
Source: Gene Ontology annotations
Aspect: biological process
Evidence codes: IBA biological aspect of ancestor

Genes annotated directly (2):
- tinf2 (TERF1 (TRF1)-interacting nuclear factor 2): involved in, IBA
- zgc:113263 (zgc:113263): involved in, IBA

Further genes annotated to more specific terms (3):
acd, terf2, atm

GO term: regulation of telomere maintenance via telomere lengthening
Any process that modulates the frequency, rate or extent of telomere maintenance via telomere lengthening.
Identifier: GO:1904356
Parent terms: is a regulation of telomere maintenance
Regulates: regulates telomere maintenance via telomere lengthening
Child terms with annotated genes: regulation of telomere maintenance via telomerase (3); negative regulation of telomere maintenance via telomere lengthening (1); positive regulation of telomere maintenance via telomere lengthening (1)
